# PMC4686085 F4

Organism: Homo sapiens
Source: Enrichr library PFOCR Pathways 2023
Set type: genes read from a pathway figure of a published paper
Resource: https://pfocr.wikipathways.org/

Genes (12):
CDC42, CXCR4, DCC, FES, FYN, MET, RHOA, ROBO2, ROBO3, SEMA3A, SEMA7A, TH

Study: PMC4686085
